Organism: Homo sapiens
Source: Harmonizome

GAL3ST1, UGT8 (galactolipid biosynthetic process; The chemical reactions and pathways resulting in the formation of galactolipids, any glycolipid containing one of more residues of galactose and/or N-acetylgalactosamine. (Gene Ontology, GO_0019375))
APOE (regulation of dendritic spine maintenance; Any process that modulates the frequency, rate or extent of dendritic spine maintenance. (Gene Ontology, GO_1902950))
IFNG, RIPK2 (response to interleukin-18; Any process that results in a change in state or activity of a cell or an organism (in terms of movement, secretion, enzyme production, gene expression, etc.) as a result of an interleukin-18 stimulus. (Gene Ontology, GO_0070673))
F2RL1, FOXP1, NOD2, SIRT2 (regulation of defense response to bacterium; Any process that modulates the frequency, rate or extent of defense response to bacterium. (Gene Ontology, GO_1900424))
CTNNB1, OSR1, OSR2 (embryonic skeletal limb joint morphogenesis; The process, occurring in the embryo, in which the anatomical structures of a skeletal limb joint are generated and organized. A skeletal limb joint is the connecting structure between the bones of a limb. (Gene Ontology, GO_0036023))
SYCP1 (lateral element assembly; The cell cycle process in which lateral elements are formed. Axial elements form a proteinaceous core between the two sister chromatids of each chromosome; the two axial elements then connect along their entire lengths by fine fibers known as transverse filaments, forming the lateral elements. (Gene Ontology, GO_0051878))
ASCL1 (neuroblast fate determination; The cell fate determination process in which a cell becomes capable of differentiating autonomously into a neuroblast cell regardless of its environment; upon determination, the cell fate cannot be reversed. An example of this process is found in Mus musculus. (Gene Ontology, GO_0007400))
GPM6B, NOS1, SNCA (negative regulation of neurotransmitter uptake; Any process that stops, prevents, or reduces the frequency, rate or extent of the directed movement of a neurotransmitter into a neuron or glial cell. (Gene Ontology, GO_0051581))
CCL2 (helper t cell extravasation; The migration of a helper T cell from the blood vessels into the surrounding tissue. A helper T-cell is an effector T cell that provides help in the form of secreted cytokines to other immune cells. (Gene Ontology, GO_0035684))
BMPR1A (neural plate mediolateral regionalization; The process that regulates the coordinated growth and differentiation that establishes the non-random mediolateral spatial arrangement of the neural plate. (Gene Ontology, GO_0021998))
AK9 (dcmp phosphorylation; The process of introducing a phosphate group into dCMP, deoxycytidine monophosphate, to produce dCDP. Addition of two phosphate groups produces dCTP. (Gene Ontology, GO_0061567))
FURIN, PCSK6 (neurotrophin production; The appearance of a neurotrophin due to biosynthesis or secretion by cells in a neuron's target field, resulting in an increase in its intracellular or extracellular levels. A neurotrophin is any of a family of growth factors that prevent apoptosis in neurons and promote nerve growth. (Gene Ontology, GO_0032898))
SLC17A3, SLC22A12, SLC22A13 (urate transport; The directed movement of urate into, out of or within a cell, or between cells, by means of some agent such as a transporter or pore. (Gene Ontology, GO_0015747))
DNMT3A, GSK3A, GSK3B, SPI1 (hypermethylation of cpg island; An increase in the epigenetic methylation of cytosine and adenosine residues in a CpG island in DNA. CpG islands are genomic regions that contain a high frequency of the CG dinucleotide and are often associated with the transcription start site of genes. (Gene Ontology, GO_0044027))
XCL1 (regulation of t-helper 1 cell activation; Any process that modulates the frequency, rate or extent of T-helper 1 cell activation. (Gene Ontology, GO_2000517))
GATA6, MESP1, SRF (cardiac vascular smooth muscle cell differentiation; The process in which a relatively unspecialized cell acquires specialized features of a cardiac vascular smooth muscle cell. A cardiac vascular smooth muscle cell covers the heart vasculature and lacks transverse striations in its constituent fibers. (Gene Ontology, GO_0060947))
LHX1, PAX8, PDGFRB (metanephric comma-shaped body morphogenesis; The process in which the metanephric comma-shaped body is generated and organized. The metanephric comma-shaped body is the precursor structure to the metanephric S-shaped body that contributes to the morphogenesis of a nephron in the metanephros. (Gene Ontology, GO_0072278))
ENTPD4 (pyrimidine nucleoside diphosphate catabolic process; The chemical reactions and pathways resulting in the breakdown of pyrimidine nucleoside diphosphate, a compound consisting of a pyrimidine base linked to a ribose or deoxyribose sugar esterified with diphosphate on the sugar. (Gene Ontology, GO_0009140))
DUT (pyrimidine nucleoside triphosphate catabolic process; The chemical reactions and pathways resulting in the breakdown of pyrimidine nucleoside triphosphate, a compound consisting of a pyrimidine base linked to a ribose or deoxyribose sugar esterified with triphosphate on the sugar. (Gene Ontology, GO_0009149))
TP63 (epidermal cell division; Any process resulting in the physical partitioning and separation of an epidermal cell, any of the cells making up the epidermis, into daughter cells. (Gene Ontology, GO_0010481))
UNC5D (pyramidal neuron differentiation; The process in which a neuroblast or one of its progeny commits to a pyramidal neuron fate, migrates from the ventricular zone to the appropriate layer in the cortex and develops into a mature neuron. (Gene Ontology, GO_0021859))
SDF4 (zymogen granule exocytosis; The release of intracellular molecules contained within the zymogen granule by fusion of the granule with the plasma membrane of the oocyte, requiring calcium ions. (Gene Ontology, GO_0070625))
MEGF10, WNT7A (skeletal muscle satellite cell activation; The change of a skeletal muscle satellite cell from a mitotically quiescent to a mitotically active state following exposure to some activating factor such as a cellular or soluble ligand. In adult muscle, satellite cells become activated to divide and differentiate in response to muscle damage. (Gene Ontology, GO_0014719))
M6PR (mannose transport; The directed movement of mannose into, out of or within a cell, or between cells, by means of some agent such as a transporter or pore. Mannose is the aldohexose manno-hexose, the C-2 epimer of glucose. The D-(+)-form is widely distributed in mannans and hemicelluloses and is of major importance in the core oligosaccharide of N-linked oligosaccharides of glycoproteins. (Gene Ontology, GO_0015761))
CHRNB2, CNR1, CNR2, RNF207 (negative regulation of action potential; Any process that stops, prevents, or reduces the frequency, rate or extent of action potential creation, propagation or termination. This typically occurs via modulation of the activity or expression of voltage-gated ion channels. (Gene Ontology, GO_0045759))
NT5M (pyrimidine deoxyribonucleoside monophosphate catabolic process; The chemical reactions and pathways resulting in the breakdown of pyrimidine deoxynucleoside monophosphate, a compound consisting of a pyrimidine base linked to a deoxyribose sugar esterified with phosphate on the sugar. (Gene Ontology, GO_0009178))
CREBRF, PTPN2 (regulation of prolactin signaling pathway; Any process that modulates the frequency, rate or extent of prolactin signaling pathway. (Gene Ontology, GO_1902211))
CYP1A2 (toxin biosynthetic process; The chemical reactions and pathways resulting in the formation of toxin, a poisonous compound (typically a protein) that is produced by cells or organisms and that can cause disease when introduced into the body or tissues of an organism. (Gene Ontology, GO_0009403))
ADPRS, PARP1 (cellular response to oxygen radical; Any process that results in a change in state or activity of a cell (in terms of movement, secretion, enzyme production, gene expression, etc.) as a result of an oxygen radical stimulus. An oxygen radical is any oxygen species that carries a free electron; examples include hydroxyl radicals and the superoxide anion. (Gene Ontology, GO_0071450))
COL1A1 (cellular response to fluoride; Any process that results in a change in state or activity of a cell (in terms of movement, secretion, enzyme production, gene expression, etc.) as a result of a fluoride stimulus. (Gene Ontology, GO_1902618))

Collection: GO Biological Process Annotations 2015
